Gene set: GOBP_RESPONSE_TO_TYPE_I_INTERFERON
Species: Homo sapiens
Database: MSigDB 2026.2.Hs, GO biological process
Description: response to type I interferon
Exact source: GO:0034340

Members (123):
- IFITM2 (interferon induced transmembrane protein 2)
- USP29 (ubiquitin specific peptidase 29)
- JAK1 (Janus kinase 1)
- YTHDF2 (YTH N6-methyladenosine RNA binding protein F2)
- IFNA1 (interferon alpha 1)
- MAVS (mitochondrial antiviral signaling protein)
- TRIM65 (tripartite motif containing 65)
- GIGYF2 (GRB10 interacting GYF protein 2)
- TRIM56 (tripartite motif containing 56)
- MX1 (MX dynamin like GTPase 1)
- FADD (Fas associated via death domain)
- ADRM1 (ADRM1 26S proteasome ubiquitin receptor)
- SHFL (shiftless antiviral inhibitor of ribosomal frameshifting)
- WNT5A (Wnt family member 5A)
- IFNA7 (interferon alpha 7)
- IFNAR2 (interferon alpha and beta receptor subunit 2)
- IFNB1 (interferon beta 1)
- IFNA8 (interferon alpha 8)
- OASL (2'-5'-oligoadenylate synthetase like)
- PSMD14 (proteasome 26S subunit, non-ATPase 14)
- PSMC1 (proteasome 26S subunit, ATPase 1)
- CACTIN (cactin, spliceosome C complex subunit)
- RNF185 (ring finger protein 185)
- RBM47 (RNA binding motif protein 47)
- CNOT7 (CCR4-NOT transcription complex subunit 7)
- MYD88 (MYD88 innate immune signal transduction adaptor)
- PSMD4 (proteasome 26S subunit ubiquitin receptor, non-ATPase 4)
- OAS2 (2'-5'-oligoadenylate synthetase 2)
- IFNA14 (interferon alpha 14)
- IFNA4 (interferon alpha 4)
- PSMB6 (proteasome 20S subunit beta 6)
- EIF4E2 (eukaryotic translation initiation factor 4E family member 2)
- OAS3 (2'-5'-oligoadenylate synthetase 3)
- PSMB3 (proteasome 20S subunit beta 3)
- PSMD8 (proteasome 26S subunit, non-ATPase 8)
- STAT1 (signal transducer and activator of transcription 1)
- UBE2K (ubiquitin conjugating enzyme E2 K)
- PSMA1 (proteasome 20S subunit alpha 1)
- YTHDF3 (YTH N6-methyladenosine RNA binding protein F3)
- PSMC2 (proteasome 26S subunit, ATPase 2)
- ZBP1 (Z-DNA binding protein 1)
- TRIM41 (tripartite motif containing 41)
- SIN3A (SIN3 transcription regulator family member A)
- MUL1 (mitochondrial E3 ubiquitin protein ligase 1)
- PSMB1 (proteasome 20S subunit beta 1)
- IFITM1 (interferon induced transmembrane protein 1)
- PSMA2 (proteasome 20S subunit alpha 2)
- SMPD1 (sphingomyelin phosphodiesterase 1)
- DCST1 (DC-STAMP domain containing 1)
- PTPN11 (protein tyrosine phosphatase non-receptor type 11)
- PSMB5 (proteasome 20S subunit beta 5)
- IFNA21 (interferon alpha 21)
- PSME2 (proteasome activator subunit 2)
- TRIM6 (tripartite motif containing 6)
- PTPN6 (protein tyrosine phosphatase non-receptor type 6)
- PSMA5 (proteasome 20S subunit alpha 5)
- IFNA16 (interferon alpha 16)
- PSMD2 (proteasome 26S subunit ubiquitin receptor, non-ATPase 2)
- USP27X (ubiquitin specific peptidase 27 X-linked)
- OAS1 (2'-5'-oligoadenylate synthetase 1)
- SHMT2 (serine hydroxymethyltransferase 2)
- AZI2 (5-azacytidine induced 2)
- SP100 (SP100 nuclear body protein)
- PTPN1 (protein tyrosine phosphatase non-receptor type 1)
- CH25H (cholesterol 25-hydroxylase)
- IFNW1 (interferon omega 1)
- PSMD7 (proteasome 26S subunit, non-ATPase 7)
- IFITM3 (interferon induced transmembrane protein 3)
- PSMC6 (proteasome 26S subunit, ATPase 6)
- USP18 (ubiquitin specific peptidase 18)
- SAMHD1 (SAM and HD domain containing deoxynucleoside triphosphate triphosphohydrolase 1)
- IFNAR1 (interferon alpha and beta receptor subunit 1)
- SETD2 (SET domain containing 2, histone lysine methyltransferase)
- IFNK (interferon kappa)
- PSMD6 (proteasome 26S subunit, non-ATPase 6)
- IFNA6 (interferon alpha 6)
- METTL3 (methyltransferase 3, N6-adenosine-methyltransferase complex catalytic subunit)
- TRAF3 (TNF receptor associated factor 3)
- IRF7 (interferon regulatory factor 7)
- TYK2 (tyrosine kinase 2)
- PSMB4 (proteasome 20S subunit beta 4)
- PSMA3 (proteasome 20S subunit alpha 3)
- TBKBP1 (TBK1 binding protein 1)
- IKBKE (inhibitor of nuclear factor kappa B kinase subunit epsilon)
- IRF3 (interferon regulatory factor 3)
- IRAK1 (interleukin 1 receptor associated kinase 1)
- NLRC5 (NLR family CARD domain containing 5)
- RNF220 (ring finger protein 220)
- TBK1 (TANK binding kinase 1)
- IFI27 (interferon alpha inducible protein 27)
- ISG15 (ISG15 ubiquitin like modifier)
- HDAC4 (histone deacetylase 4)
- PSMD3 (proteasome 26S subunit, non-ATPase 3)
- PSMD11 (proteasome 26S subunit, non-ATPase 11)
- STAT2 (signal transducer and activator of transcription 2)
- PSMC4 (proteasome 26S subunit, ATPase 4)
- PSMD1 (proteasome 26S subunit, non-ATPase 1)
- PSMA7 (proteasome 20S subunit alpha 7)
- CDC37 (cell division cycle 37, HSP90 cochaperone)
- PSMA6 (proteasome 20S subunit alpha 6)
- SEM1 (SEM1 26S proteasome subunit)
- PSMC3 (proteasome 26S subunit, ATPase 3)
- PSMC5 (proteasome 26S subunit, ATPase 5)
- IFNE (interferon epsilon)
- CR2 (complement C3d receptor 2)
- PSMB7 (proteasome 20S subunit beta 7)
- PSMD13 (proteasome 26S subunit, non-ATPase 13)
- TTLL12 (tubulin tyrosine ligase like 12)
- PSMD12 (proteasome 26S subunit, non-ATPase 12)
- IFNA10 (interferon alpha 10)
- SMIM30 (small integral membrane protein 30)
- IFIT1 (interferon induced protein with tetratricopeptide repeats 1)
- IFNA17 (interferon alpha 17)
- STING1 (stimulator of interferon response cGAMP interactor 1)
- PSME1 (proteasome activator subunit 1)
- MMP12 (matrix metallopeptidase 12)
- TANK (TRAF family member associated NFKB activator)
- MIR21 (microRNA 21)
- PSMA4 (proteasome 20S subunit alpha 4)
- PTPN2 (protein tyrosine phosphatase non-receptor type 2)
- IFNA5 (interferon alpha 5)
- PSMB2 (proteasome 20S subunit beta 2)
- IFNA2 (interferon alpha 2)
